microRNA set: Tnpo2
Species: Mus musculus
Database: miEAA, NPInter mature

microRNAs (15):
mmu-miR-216a-5p, mmu-miR-100-5p, mmu-miR-152-3p, mmu-miR-99a-5p, mmu-miR-146b-3p, mmu-miR-146a-5p, mmu-miR-802-5p, mmu-miR-1198-5p, mmu-miR-1969, mmu-miR-207, mmu-miR-6240, mmu-miR-678, mmu-miR-7b-5p, mmu-miR-99b-3p, mmu-miR-194-5p
